Cell type: Innate lymphoid cell Type 2, Bone marrow
Species: Mus musculus
Database: CellMarker 2.0
Papers: The dual function of ILC2: From host protection to pathogenic players in type 3 asthma. Molecular aspects of medicine 2021 (PMID 34193344)
Tissue: Bone marrow
Condition: normal

Marker genes (2):
- Cd44 (CD44 antigen): review (PMID 34193344)
- Thy1 (thymus cell antigen 1, theta): reported as CD90; review (PMID 34193344)
